# PMC4149353-pone.0102909.s002.xlsx-Striatum PD UP-Symbol

Organism: Homo sapiens
Source: Enrichr library Rummagene signatures
Set type: gene sets mined from supplementary tables of open-access papers
Resource: https://rummagene.com/

Labelled up (1012):
AASDHPPT, ABCB7, ABCC5, ABHD12B, ABHD18, ACSS3, ACTL6B, ACTN1, ACTN2, ACTR2, ACTR3B, ADAM23, ADAMTS3, ADAT1, ADCY5, ADGRB3, ADGRL2, ADGRV1, ADORA2A, AHSA1, AKAP5, AKAP8L, AKR1B1, AKR1C1, AKR1C2,
AKR1C3, AKR1C4, AKT3, ALDH3A2, ALDH5A1, ALG8, AMPD2, AMZ2, ANAPC16, ANKRD11, ANKRD12, ANKRD17, ANKRD33B, ANKRD37, ANKS1B, ANO3, ANXA6, AOAH, AP1AR, AP1G2, APP, APPL1, ARG2, ARGLU1, ARHGAP20,
ARHGAP21, ARHGAP26, ARHGAP32, ARHGEF9, ARID2, ARL6IP5, ARMC9, ARNT2, ARPC2, ARPC5L, ARPP21, ARSK, ASH1L, ASNSD1, ASPHD2, ATAD2, ATF7IP, ATG16L1, ATL1, ATL2, ATM, ATP11C, ATP1A3, ATP1B1, ATP23,
ATP2B1, ATP5MJ, ATP6V1C1, ATP6V1D, ATP6V1H, ATRNL1, ATRX, AZGP1, B3GLCT, B3GNT2, BCL11B, BCO2, BDP1, BEND6, BHLHE41, BLOC1S6, BLTP2, BMAL1, BMPR2, BOD1, BOD1L1, BOD1L2, BOLA3, BSPRY, BTBD10,
BTBD8, C1QB, C1QC, C1QTNF4, C3AR1, CA11, CA12, CAB39L, CACHD1, CACNA1E, CACNA2D3, CACNB2, CACNB4, CADM2, CALB1, CALM1, CALN1, CALY, CAMK1, CAMK1D, CAMK1G, CAMK2B, CAMK4, CAMKK2, CAMKV,
CAMSAP2, CAMTA1, CAP2, CAPZA2, CBX5, CCAR1, CCDC117, CCDC186, CCDC59, CCDC6, CCND2, CCNT1, CDC40, CDC50A, CDH7, CDH8, CDHR1, CDIN1, CDK14, CDK17, CDK5, CDK7, CDO1, CDR2, CDS1,
CEBPG, CELF2, CELF4, CELF5, CENPC, CEP126, CEP19, CEP290, CEP295, CEP41, CEP76, CEPT1, CERS5, CERT1, CFAP36, CHGB, CHI3L1, CHL1, CHN1, CHORDC1, CHPT1, CHRDL1, CHRM4, CHST15, CIART,
CISD1, CIT, CKAP2, CKS2, CLDN12, CLVS1, CNKSR2, CNNM1, CNOT2, CNST, COA6, COCH, COX7C, CPE, CPEB4, CPVL, CREBL2, CRY1, CSNK2A2, CSRNP3, CUL2, CWC22, CWC27, CXCR4, CYCS,
CYRIA, DACH1, DAGLB, DAPK1, DARS1, DBF4, DBT, DCAF6, DCLK1, DCLK3, DCPH1, DCUN1D1, DDIT4L, DDN, DDX21, DDX24, DDX3Y, DENND5B, DGKB, DGKE, DGKH, DHX9, DIAPH2, DKK3, DLG2,
DLX6, DNA2, DNAJA1, DNAJB14, DNAJB4, DNAJB6, DNAJC12, DNAJC3, DNAJC7, DOCK11, DOK6, DPP6, DPY19L2, DPY19L2P1, DPY19L2P2, DRC11, DRD1, DRD2, ECPAS, EDNRB, EEF1A2, EFCAB7, EHBP1, EIF1AX, EIF1AY,
EIF2A, EIF2AK4, EIF3L, EIF3M, EIF4A2, EIF5, ELAPOR1, ELMOD1, ELOVL4, ENC1, ENTPD3, EPB41, EPB41L1, EPC2, EPCAM, EPHA7, EPHB1, EPHB6, EPHX4, EPRS1, ERBB4, ERGIC2, ERLIN1, ESCO1, EXTL2,
EYA1, EZR, FAHD1, FAM135B, FAM13B, FAM161A, FAM171A1, FAM171B, FAR2, FAS, FASTKD1, FAT3, FAXC, FBXO11, FBXO33, FGF13, FGF14, FKBP1A, FKBP1C, FKBP3, FLACC1, FLCN, FLRT2, FMNL2, FNBP1L,
FOCAD, FOXG1, FOXO1, FOXP1, FRG1, FRMPD4, FRRS1L, FUBP1, FUT9, G2E3, GABARAPL1, GABARAPL3, GABRA2, GABRA4, GABRA5, GABRB1, GABRB2, GABRB3, GABRD, GABRG2, GAD1, GAD2, GALNT1, GBP1, GBP2,
GBP3, GEM, GGTA1, GINM1, GJA1, GKAP1, GLCE, GLG1, GLRB, GLS, GLS2, GNAL, GNG12, GNG3, GNPTAB, GOLIM4, GPALPP1, GPAM, GPD2, GPM6A, GPNMB, GPR12, GPR155, GPR158, GPR6,
GPR88, GRAMD1C, GREM2, GRIA1, GRIA3, GSKIP, GSR, GSTM3, GTF2A1, GTF2E2, GTF3A, GUCY1A1, GUCY1B1, H2AZ1, H2BC13, H2BC5, H4C1, H4C11, H4C12, H4C13, H4C14, H4C15, H4C16, H4C2, H4C3,
H4C4, H4C5, H4C6, H4C8, H4C9, HACD4, HAUS3, HECTD1, HEY1, HILPDA, HIVEP2, HK2, HLF, HNRNPLL, HNRNPU, HOMER1, HOOK1, HPCA, HPGDS, HRH3, HS6ST2, HS6ST3, HSD11B2, HSDL1, HSP90AA1,
HSP90AA4P, HSP90B1, HSP90B2P, HSPA1A, HSPA1B, HSPA1L, HSPA4, HSPA4L, HSPH1, HTR2C, HYCC2, IDS, IFT20, IL13RA2, IL17RB, INA, ING2, INPP4A, INPP5A, INSM1, INTS7, INTS8, IPCEF1, IRAK1BP1, ITGB1BP1,
ITGB8, ITPR1, IVNS1ABP, JAK1, JAKMIP1, JAM2, JCAD, JHY, JMJD6, JPH1, JPH3, JPT1, KAT2A, KCNA1, KCNA4, KCNAB1, KCNAB2, KCNB1, KCND2, KCNE4, KCNIP2, KCNJ4, KCNK1, KCNK2, KCNMA1,
KCNQ5, KCTD16, KCTD4, KDM3A, KDM5D, KIAA0753, KIF3C, KIT, KL, KLF5, KLHL13, KLHL2, KLHL21, KLHL24, KLHL29, KPNA2, KPNA3, KPNA6, KRABD5, KRAS, KRR1, KSR2, LAMB1, LAMP2, LAMP5,
LAMTOR3, LDB1, LGI1, LHFPL3, LHX2, LMO3, LMO7, LNX1, LONRF2, LPIN1, LPIN2, LPL, LRIF1, LRP12, LRP4, LRRC37A, LRRC37A2, LRRC37A3, LRRC37B, LRRC7, LRRN1, LRRTM1, LRRTM4, LSAMP, LUZP1,
LYSMD3, LZIC, LZTFL1, M6PR, MACROD2, MAD1L1, MAFF, MAL2, MAP2, MAP2K1, MAP6, MAP7D2, MAPK1, MAPRE3, MAPT, MARF1, MARK1, MBNL1, MCTP1, ME3, MED13L, MED21, MEIS2, METTL4, METTL9,
MGA, MGAT4A, MICU3, MINDY2, MLLT3, MME, MN1, MOB1A, MOCS2, MORN2, MPHOSPH8, MPP7, MRAP2, MRPS30, MRPS6, MSL1, MSL2, MT1X, MT2A, MT4, MTCL3, MTIF2, MTMR9, MYCBP2, MYH10,
MYO5A, MYO9A, MYT1L, NAA15, NAA16, NAA25, NAALAD2, NAP1L2, NAPB, NAPEPLD, NBEA, NBN, NCDN, NCEH1, NCKAP1, NCOA1, NCOR2, NDFIP2, NDRG3, NDST3, NDUFA8, NDUFAF4, NDUFAF7, NDUFS1, NDUFS5,
NECAB1, NEDD4L, NEFH, NEFL, NEFM, NELL2, NETO1, NETO2, NEXN, NFAT5, NFIB, NGEF, NKIRAS1, NKTR, NLGN1, NLGN4X, NLGN4Y, NME5, NMNAT2, NMT2, NNAT, NOL4, NOL7, NPEPPS, NPHP1,
NPTN, NPTX1, NPY, NPY1R, NQO1, NR1D2, NR2E1, NRGN, NRSN1, NRXN3, NSF, NSG2, NSMAF, NTRK3, NUDT5, NUP35, NXPE3, OCIAD2, OGT, OLR1, ONECUT2, OPCML, OSBPL6, OSBPL8, OTUD4,
P2RX7, P2RY1, P2RY12, P4HA1, PABPC1, PABPC3, PAK5, PALLD, PAM, PAN2, PANK3, PAPOLA, PARM1, PASK, PBX3, PCDHB14, PCGF1, PCLO, PCMTD1, PCMTD2, PCP4, PCP4L1, PCSK2, PCYOX1, PDCD7,
PDE10A, PDE1B, PDE2A, PDE4DIP, PDE7B, PDP1, PDPK1, PDPK2P, PDYN, PDZD2, PEG10, PEG3, PELI1, PENK, PGM2L1, PHACTR1, PHYHIP, PIAS1, PIAS2, PIGX, PIK3CB, PIK3R1, PKIA, PLCB1, PLCL2,
PLCXD1, PLEKHA1, PLEKHA2, PLEKHA5, PLK2, PLOD2, PLPPR4, PLXDC2, PMEPA1, PNISR, PPARGC1A, PPID, PPIG, PPM1K, PPP1CC, PPP1R1A, PPP1R7, PPP1R9A, PPP2R5C, PPP3CA, PPP3CB, PPP3R1, PPP4R2, PRDX6, PREPL,
PRKAG2, PRKAR2B, PRKCB, PRKCZ, PRKD1, PRMT8, PRPF39, PRPS2, PRRC2C, PSD3, PSPH, PTMS, PTPN4, PTPN5, PTPN7, PTPRF, PTPRM, PTPRO, RAB3C, RAB4A, RAB9B, RANBP6, RAP1A, RAP1GAP, RARB,
RASD2, RASGEF1B, RASGRP1, RAVER2, RBBP4, RBBP5, RBFOX1, RBM26, RBM48, RCAN2, REEP1, RELN, REM2, REPS2, RERG, RESF1, RFX7, RGS1, RGS10, RGS14, RGS4, RGS7, RGS7BP, RGS9, RHOBTB2,
RHOT1, RIC8B, RIF1, RIT2, RNASE6, RNASET2, RNF145, RNF150, RNF24, RNF6, ROBO2, RORA, RPAP3, RPF2, RPS4X, RPS6KA3, RRAGD, RRN3, RRN3P2, RSF1, RSKR, RSL1D1, RSPH1, RTTN, RYR2,
RYR3, SACS, SCAI, SCAMP1, SCG2, SCG3, SCG5, SCIN, SCN1A, SCN2A, SCN3B, SCN4B, SDAD1, SDCBP, SECISBP2, SELENOI, SERP2, SERTAD4, SESN1, SESN3, SFXN1, SH3GL2, SIMC1, SIPA1L1, SIX3,
SLC16A10, SLC24A2, SLC24A3, SLC25A12, SLC25A27, SLC2A13, SLC32A1, SLC35D3, SLC35F3, SLC36A4, SLC38A11, SLC38A2, SLC38A6, SLC39A12, SLC44A1, SLC5A3, SLC9A7, SLCO4A1, SLITRK4, SLITRK5, SLITRK6, SLMAP, SLU7, SLX4IP, SMC3,
SMIM20, SMNDC1, SMPD3, SMURF2, SNAP25, SNAP47, SNN, SNRNP48, SNX2, SNX25, SNX32, SORBS2, SORCS1, SOWAHA, SOX2, SPATA13, SPATS2, SPP1, SPR, SRRM2, SSU72, SSX2IP, ST8SIA3, STARD7, STEAP2,
STIP1, STK35, STMN2, STPG1, STRBP, STRIP2, STT3A, SUCLA2, SUGP2, SUGT1, SULT4A1, SUPT16H, SYN3, SYNDIG1L, SYNPR, SYT1, SYT4, TAC1, TACC1, TAF1D, TAF3, TANC2, TARDBP, TBC1D31, TBL1X,
TBL1XR1, TBL1Y, TDRD6, TDRD9, TEFM, TENT4B, TESC, TESPA1, TFDP2, TGFBR3, THAP2, THOC2, THRB, THY1, TIAM2, TIMM21, TIPRL, TLE4, TMEM106B, TMEM130, TMEM131L, TMEM132B, TMEM158, TMEM200B, TMEM243,
TMEM35A, TMEM45A, TMEM47, TMEM91, TMTC3, TNRC6B, TOGARAM1, TOMM34, TOMM5, TOMM70, TOP1, TPBG, TPD52L1, TRANK1, TRAPPC6B, TRIM2, TRIM52, TRPM7, TSEN2, TSLIG1, TSPAN13, TSPAN7, TSPYL1, TSPYL4, TSPYL6,
TTC12, TTC17, TTC3, TTLL7, TUBGCP4, TUSC3, UBE2W, UBE3D, UBXN2A, UBXN7, UGP2, ULK1, UPF2, UQCRB, USO1, USP10, USP28, USP9Y, VAT1L, VCPKMT, VGLL3, VHL, VPS13C, VPS35, WASF1,
WDR17, WDR36, WDR47, WDSUB1, WIPF3, WSCD2, WWP1, XKR6, XPO1, YARS1, YJEFN3, YPEL1, YPEL2, YPEL4, YWHAB, YWHAH, ZBTB38, ZBTB44, ZC3H11A, ZC3H11B, ZDBF2, ZFAND5, ZFP14, ZFR, ZHX1,
ZMAT4, ZMYND8, ZNF106, ZNF117, ZNF189, ZNF248, ZNF266, ZNF277, ZNF281, ZNF32, ZNF329, ZNF383, ZNF385B, ZNF420, ZNF462, ZNF471, ZNF483, ZNF490, ZNF518B, ZNF561, ZNF562, ZNF566, ZNF595, ZNF605, ZNF607,
ZNF638, ZNF670, ZNF708, ZNF716, ZNF718, ZNF726, ZNF728, ZNF732, ZNF770, ZNF827, ZNF880, ZNF90

Study: PMC4149353
